Organism: Drosophila melanogaster
Source: FlyEnrichr library GO Biological Process 2018
Set type: genes annotated to a Gene Ontology biological process

Genes (26):
2mit, Ank2, Appl, brp, bs, cer, dnc, drk, Dysb, ebo, Fas2, Fmr1, for, G9a, kis, meng, mGluR, Nf1, Nipped-B, Nsun2, Psn, rg, rut, scb, shi,
teq

Gene set: short-term memory (GO:0007614)
